Organism: Mus musculus
Source: miEAA, miRWalk GO mature

microRNAs (1):
mmu-miR-9-5p

microRNA set: GO0008494 translation activator activity
